Organism: Homo sapiens
Source: Harmonizome dataset CCLE Cell Line Gene CNV Profiles
Set type: cell line
Association: gene-cell line associations by copy number variation of gene across cell lines
Measurement: copy number variation by microarray

High copy number (102):
DUX4L4, MEPE, FRG2, LOC729737, DNTT, OPALIN, TM9SF3, TLL2, CYP2C8, CYP2C9, CYP2C18, PIK3AP1, GOLGA8T, ENTPD1, CC2D2B, BLNK, MIR3157, HECTD2, HECTD2-AS1, CYP2C19, SLIT1-AS1, LCOR, SNX29P1, ACSM6, PDLIM1,
PIPSL, TXN, ZNF518A, HELLS, R3HCC1L, NOC3L, PLCE1-AS1, LDLRAD2, FRAT1, ALDH18A1, TCTN3, ARHGAP19, BAGE, SORBS1, HSPG2, SLC25A33, MARVELD1, ANKRD2, C10orf62, PLCE1, SLC35G1, TBC1D12, FRAT2, MMS19, GOLGA7B,
CRTAC1, RPP30, ANKRD1, HTR7, SFRP5, ZFYVE27, UBTD1, PI4K2A, MORN4, HOGA1, RRP12, CCNJ, AVPI1, ENTPD1-AS1, PGAM1, EXOSC1, ZDHHC16, BAGE3, BAGE4, BAGE2, ARHGAP19-SLIT1, SLIT1, PTPRE, SORCS3, EIF3B,
CHST12, SCLT1, GLRX3, BTRC, PLCD3, PLEKHM2, LBX1, LBX1-AS1, NPS, CASP7, HABP2, NRAP, SNORD111, PHKB, COG4, SNORD111B, SF3B3, TWNK, LZTS2, SEMA4G, KAZALD1, SFXN3, MRPL43, PDZD7, MIR608,
TLX1, TLX1NB

Low copy number (623):
GTF2E1, FBXO39, ZFC3H1, THAP2, FAABTP, TBC1D15, MRS2P2, RAB21, HELB, LLPH, TMBIM4, RPSAP52, CACNG6, CSRNP2, TSPAN8, TMPRSS12, LETMD1, TMT1A, HIGD1C, SLC11A2, CALCOCO1, NPFF, MIR196A2, HOXC10, HOXC12,
HOXC13, HOXC13-AS, HOTAIR, LINC02381, LOC100240734, HOXC11, NFE2, AMHR2, TARBP2, COPZ1, MIR3198-2, PRR13, MIR148B, ITGA5, PCBP2, ZNF385A, GPR84, MAP3K12, GTSF1, PFDN5, MYG1, AAAS, SP7, ESPL1, SLC61A1,
ITGB7, CSAD, ZNF740, RARG, IGFBP6, FIGNL2, ANKRD33, TAMALIN, ATG101, ACVR1B, KRT7, LINC00592, KRT81, KRT3, KRT76, LOC283335, KRT6B, KRT5, KRT6C, KRT6A, KRT86, KRT1, KRT73, KRT2, KRT72,
KRT74, KRT71, KRT82, KRT18, IRAK3, ZNF813, TPM3P9, HMGA2, COQ6, PTPRR, SP1, MON2, MIRLET7I, LINC01465, SNORA2B, SPMIP11, CCNT1, MIR4701, ADCY6, C1QL4, TROAP, WNT10B, CACNB3, DNAJC22, DDX23,
DDN, ARF3, KMT2D, LOC100335030, PRPH, SPATS2, PRKAG1, TUBA1A, RHEBL1, RND1, FKBP11, TUBA1C, MCRS1, KCNH3, FAM186B, LMBR1L, DHH, TUBA1B, KRT78, KRT79, VCX, TRHDE-AS1, ASIC1, SMARCD1, MIR1293,
LOC283332, LIMA1, AQP2, AQP5, FMNL3, AQP6, FAM186A, RACGAP1, COX14, GPD1, CERS5, BCDIN3D-AS1, BCDIN3D, PRPF40B, TMBIM6, ATP5MC2, ATF7, LOC100652999, HOXC6, HOXC8, HOXC9, LOC100240735, HNRNPA1, MIR615, HOXC5,
HOXC4, SMUG1, CBX5, MUCL1, GLYCAM1, LACRT, NCKAP1L, PPP1R1A, PDE1B, DCD, SCN8A, TESPA1, NEUROD4, SOAT2, NR4A1, KRT80, LINC02874, KRT77, TBK1, XPOT, GNS, MIR548C, MIR548Z, LINC02389, TBC1D30,
WIF1, MSRB3, LOC284379, MIR1252, CACNG8, MIR935, CACNG7, DAZAP2, CELA1, BIN2, POU6F1, TFCP2, RXYLT1, NCKAP5L, ZNF321P, ZNF320, SLC4A8, ZNF808, GALNT6, BIRC8, VN1R4, FAM90A27P, ZNF845, LEMD3, ANO10,
ZNF611, ZNF137P, ZNF701, VN1R2, ZNF347, RPAP3, LARP4, AVPR1A, PPP1R12A, MIR1291, KANSL2, SNORA2C, SNORA2A, DRC2, WNT1, CSRP2, ZDHHC17, MAPK1, ABR, FLJ12825, KRT4, ZNF600, EIF4B, ZNF331, KICS2,
ZNF761, SMAGP, MIR4780, KRCC1, FOXI3, SMYD1, FABP1, THNSL2, SNORD88C, CLEC11A, GPR32, EIF2AK3, SPMIP9, RPIA, HAS1, MIRLET7E, MIR99B, MIR125A, SPACA6, FPR1, PPP2R1A, ZNF534, ZNF610, ZNF836, FPR2,
ZNF880, ZNF528, MIR643, ZNF616, ERVV-1, ZNF765, ZNF665, ZNF677, ENDOU, FAIM2, KLK3, SIGLEC6, CEACAM18, SIGLEC8, SIGLEC10, LOC100129083, ZNF175, LINC01530, CLDND2, LIM2, VSIG10L, C19orf84, NKG7, ETFB, CD33,
IGLON5, SIGLECL1, SIGLEC17P, KLK4, KLKP1, SIGLEC7, SIGLEC9, KLK10, KLK12, KLK9, KLK11, CTU1, KLK8, KLK14, KLK13, KLK5, TMEM106C, COL2A1, H1-7, SENP1, CCDC184, OR10AD1, PFKM, ASB8, ZNF641,
LYLDT1, ANP32D, OR8S1, LALBA, ERVV-2, KRT8, E2F7, C12orf56, TRHDE, USP15, DIP2B, ACVRL1, RASSF3, ACSS3, SHANK1, SNORD88A, ACP4, C19orf48P, SNORD88B, ZNF702P, ZNF816, ZNF816-ZNF321P, ZNF350, ZNF613, ZNF614,
ZNF432, ZNF615, ANKRD36BP2, MIR4436A, ZNF766, ZNF480, ZNF649, ZNF578, KRT84, ZNF160, ZNF415, SLC48A1, PPM1H, KLK1, TMEM277P, KLK6, KLK7, ZNF525, LGR5, TNS2, ZNF577, LOC439994, ZNF468, PAWR, RAPGEF3,
HDAC7, ATF1, KRT83, NWD2, SRGAP1, FPR3, TWF1, JAK2, YAF2, ZCRB1, KRT75, ADAM6, OR4S2, OR4C6, OR4P4, MTG1, PUS7L, IRAK4, ZNF83, VDR, SIGLEC12, DENND1A, ZNF841, AFF3, GXYLT1,
PPHLN1, PRICKLE1, NAV3, SYT1, PLEKHA5, GRM8, PRKCG, NCK2, TAFA2, LINC00858, GHITM, GPR15LG, LRIT1, LRIT2, CDHR1, PNPLA4, DERA, ZNF28, KRT85, AEBP2, CCSER2, RERGL, MIR3974, CAPZA3, PLCZ1,
GRID1-AS1, ERP27, SMCO3, WBP11, H4C16, H2AJ, SKP1P2, RGR, ADAMTS20, STRAP, EPS8, NUTM2A-AS1, ART4, ARHGDIB, C12orf60, WAPL, IGF2BP3, TPH2, GUCY2C, PDE6H, MGP, LMO3, MGST1, TMEM117, RERG,
MIR371A, MIR372, MIR371B, MIR373, MIR516B1, MIR518A2, MIR517C, MIR527, MIR521-1, MIR516A1, MIR520H, MIR519A1, MIR518E, MIR522, RPS6KA2, PIK3C2G, PLBD1, ATF7IP, DPY19L2, OPN4, NLRP12, MIR515-1, MIR520E, MIR515-2, MIR519E,
MIR1283-1, MIR519D, MIR525, MIR517A, MIR520B, MIR521-2, MIR523, MIR520A, MIR518C, MIR518B, MIR526A1, MIR519C, MIR520C, MIR518F, MIR526B, MIR520F, MIR524, MIR518D, MIR519B, MIR518A1, MIR1283-2, MIR516B2, MIR526A2, MIR516A2, MIR519A2,
KLK2, FAM25A, GLUD1, MYADM, PRB4, ESRRG, PTPRO, MIR1323, MIR512-1, MIR498, MIR512-2, MIR517B, MIR520G, MIR520D, MAGOHB, KLRA1P, TAS2R7, TAS2R10, TAS2R8, TAS2R9, TAS2R13, TAS2R50, PRH1, PRR4, PRH2,
TAS2R14, STYK1, ADIRF, MMRN2, SNCG, LINC01559, LINC01252, IFIT5, DPRX, RAI14, LOC100506314, AGAP11, SIGLEC5, KIF20B, FLJ37201, LINC00865, MIR107, SLC16A12, MIR614, GPRC5D, PPFIA2, YBX3, TAS2R20, TAS2R31, BMPR1A,
EMP1, MANSC1, LOH12CR2, GRIP1, PANK1, PTCH1, MIEF2, SMCR8, IFIT1B, IFIT1, LLGL1, ALKBH5, FLII, ELMO1, DDX47, RPL13AP20, NUTM2D, TAS2R46, PLD6, PKD1P1, COPS3, MIR613, CDKN1B, SHMT1, IFIT3,
FAM245A, TOP3A, TMEM123, DUSP16, SKAP1, FLCN, FAM234B, BIRC2, BIRC3, GPR19, MMP8, MMP10, MMP1, IFIT2, MMP20, RASD1, MED9, CREBL2, APOLD1, MMP27, LDB3, WTAPP1, MMP3, LRP6, MPRIP,
SLC44A5, SPRYD3, GSG1, ZNF287, ZNF624, FAM106C, ATPAF2, DRG2, MYO15A, KLK15, MIR1288, UBB, CENPV, MMP12, USH2A, MIR33B, SREBF1, SLCO1B7, SMCR5, DRC3, MMP7, MGC12916, CDRT15, PIGL, SNORD65,
SNORD49B, TRPV2, SNORD49A, SNHG29, TOM1L2, MEIS3P1, MIR4679-2, MIR4679-1, HTR7P1, TAS2R19, NT5M, BCL2L14, ZSWIM7, LRRC75A, GID4, TBC1D26, CDRT15P2, ADORA2B, NOMO3, PRB1, ATP13A4, MIR4731, TTC19

Gene list: MEC1
